Organism: Canis lupus familiaris
Source: Gene Ontology annotations
Aspect: biological process
Evidence codes: IEA electronic annotation; ISS sequence or structural similarity

Genes annotated directly (3):
- PKHD1 (PKHD1 ciliary IPT domain containing fibrocystin/polyductin): involved in, IEA; ISS
- YAP1 (Yes1 associated transcriptional regulator): involved in, IEA
- NUPR1 (nuclear protein 1, transcriptional regulator): involved in, IEA

Further genes annotated to more specific terms (4):
PRKAA1, PRKAA2, SERPINB13, WFS1

GO term: negative regulation of epithelial cell apoptotic process
Any process that stops, prevents or reduces the frequency, rate or extent of epithelial cell apoptotic process.
Identifier: GO:1904036
Synonyms: down regulation of epithelial cell apoptotic process; down regulation of epitheliocyte apoptotic process; down-regulation of epithelial cell apoptotic process; down-regulation of epitheliocyte apoptotic process; downregulation of epithelial cell apoptotic process; downregulation of epitheliocyte apoptotic process
Parent terms: is a negative regulation of apoptotic process; is a regulation of epithelial cell apoptotic process
Regulates: negatively regulates epithelial cell apoptotic process
Child terms with annotated genes: negative regulation of keratinocyte apoptotic process (1); negative regulation of hepatocyte apoptotic process (2); negative regulation of type B pancreatic cell apoptotic process (1)
